Relations of Homo sapiens MIS18BP1 in MSigDB transcription factor motif sets, through Pathway Commons

MIS18BP1 has its expression controlled by SP1.